Organism: Mus musculus
Source: Alliance of Genome Resources disease annotations
Evidence codes: IEA electronic annotation

Associated genes (1):
- Vkorc1 (vitamin K epoxide reductase complex, subunit 1): implicated via orthology, IEA based on VKORC1 (Hsa)

Disease: combined deficiency of vitamin K-dependent clotting factors 2
A hereditary combined deficiency of vitamin K-dependent clotting factors that has material basis in homozygous or compound heterozygous mutation in the VKORC1 gene on chromosome 16p11.2.
Identifier: DOID:0112174
Synonyms: combined deficiency of vitamin K-dependent clotting factors, type 2; VKCFD2
Parent terms: is a autosomal recessive disease; is a hereditary combined deficiency of vitamin K-dependent clotting factors; is a Coagulation Protein Disorders
